Organism: Rattus norvegicus
Source: Rat Genome Database disease ontology annotations
Evidence codes: ISO sequence orthology

Genes annotated directly (3):
- Adamts17 (ADAM metallopeptidase with thrombospondin type 1 motif, 17): ISO from ClinVar PMID:25741868
- Fbn1 (fibrillin 1): ISO from ClinVar PMID:10647894
- Ltbp2 (latent transforming growth factor beta binding protein 2): ISO PMID:20617341; ISO from ClinVar PMID:25741868

Disease: Microspherophakia
Identifier: DOID:9001251
Parent terms: is a corneal disease; is a glaucoma; is a Ectopia Lentis
Child terms with annotated genes: Microspherophakia and/or Megalocornea, with Ectopia Lentis and with or without Secondary Glaucoma (1)
